GO term: reverse cholesterol transport
Species: Xenopus tropicalis
Database: Gene Ontology annotations
Description: The directed movement of peripheral cell cholesterol, cholest-5-en-3-beta-ol, towards the liver for catabolism.
Identifier: GO:0043691
Parent terms: is a cholesterol transport
Aspect: biological process
Evidence codes: IEA electronic annotation

Genes annotated directly (1):
- cetp (cholesteryl ester transfer protein): acts upstream of or within, IEA
